Organism: Homo sapiens
Source: RegNetwork

Targets (3):
- CBX1 (chromobox 1)
- CBX3 (chromobox 3)
- CBX5 (chromobox 5)

Regulator: HIST1H1E (H1.4 linker histone, cluster member)
